CDK5 (Homo sapiens): relations recorded in MSigDB transcription factor motif sets

CDK5 has its expression controlled by DDIT3; ELF2; ETS2; GABPA; GABPB2; MAF; MSX1; NKX2-1; REPIN1; SMAD3; TCF3; ZBTB14.